Organism: Homo sapiens
Source: Human Phenotype Ontology gene annotations

Genes with this phenotype in their diseases (16):
- CDT1 (chromatin licensing and DNA replication factor 1): Meier-Gorlin syndrome 4 (OMIM:613804)
- SCARF2 (scavenger receptor class F member 2): Van den Ende-Gupta syndrome (ORPHA:2460, frequent); van den Ende-Gupta syndrome (OMIM:600920, 2/2)
- DYNLT2B (dynein light chain Tctex-type 2B): short-rib thoracic dysplasia 17 with or without polydactyly (OMIM:617405)
- DYNC2I1 (dynein 2 intermediate chain 1): short-rib thoracic dysplasia 8 with or without polydactyly (OMIM:615503)
- SKI (SKI proto-oncogene): Shprintzen-Goldberg syndrome (OMIM:182212)
- RBM8A (RNA binding motif protein 8A): thrombocytopenia-absent radius syndrome (OMIM:274000, occasional)
- DYNC2H1 (dynein cytoplasmic 2 heavy chain 1): asphyxiating thoracic dystrophy 3 (OMIM:613091, 12/20)
- IFT81 (intraflagellar transport 81): short-rib thoracic dysplasia 19 with or without polydactyly (OMIM:617895)
- SLC35D1 (solute carrier family 35 member D1): schneckenbecken dysplasia (OMIM:269250, 20/20); Schneckenbecken dysplasia (ORPHA:3144, very frequent)
- CCN2 (cellular communication network factor 2): kyphomelic dysplasia (OMIM:211350)
- INTU (inturned planar cell polarity protein): short-rib thoracic dysplasia 20 with polydactyly (OMIM:617925)
- DYNC2I2 (dynein 2 intermediate chain 2): short-rib thoracic dysplasia 11 with or without polydactyly (OMIM:615633)
- ORC1 (origin recognition complex subunit 1): Meier-Gorlin syndrome 1 (OMIM:224690)
- INPPL1 (inositol polyphosphate phosphatase like 1): Schneckenbecken dysplasia (ORPHA:3144, very frequent)
- NEK1 (NIMA related kinase 1): short-rib thoracic dysplasia 6 with or without polydactyly (OMIM:263520)
- IFT172 (intraflagellar transport 172): short-rib thoracic dysplasia 10 with or without polydactyly (OMIM:615630)

Phenotype: Lateral clavicle hook
An excessive upward convexity of the lateral clavicle.
Identifier: HP:0000895
Synonyms: Handlebar clavicle; Hook-shaped clavicle; Hook-shaped collarbone; Hooked clavicle
Parent terms: is a Abnormal clavicle morphology
